Organism: Homo sapiens
Source: miEAA, GO Annotations indirect mature

microRNAs (32):
hsa-miR-6809-3p, hsa-miR-6799-5p, hsa-miR-4768-5p, hsa-miR-30c-2-3p, hsa-miR-5693, hsa-miR-383-3p, hsa-miR-30b-3p, hsa-miR-4728-5p, hsa-miR-377-5p, hsa-miR-4746-3p, hsa-miR-24-3p, hsa-miR-6780a-5p, hsa-miR-3689b-3p, hsa-miR-6785-5p, hsa-miR-6883-5p, hsa-miR-4284, hsa-miR-7977, hsa-miR-3689c, hsa-miR-3614-5p, hsa-miR-6499-3p, hsa-miR-1273h-5p, hsa-miR-887-5p, hsa-miR-149-3p, hsa-miR-4537, hsa-miR-7106-5p,
hsa-miR-6788-5p, hsa-miR-3689a-3p, hsa-miR-4777-3p, hsa-miR-6833-3p, hsa-miR-6086, hsa-miR-30c-1-3p, hsa-miR-6779-5p

microRNA set: detection of yeast (GO:0001879)
